Transcription factor: ZNF518B (zinc finger protein 518B)
Species: Homo sapiens
Database: ChEA3 tissue library, lung
Content: genes co-expressed with the factor in samples of this tissue

Co-expressed genes (300):
PTAR1, N4BP2, ZZZ3, KPNA6, TUSC3, RPL7AP10, ZIK1, BRWD3, MGA, APPBP2, AASDH, ERVMER34-1, HSPE1P27, ZNF776, ANKRD23, SLC4A1APP1, OPA1, MAGEB3, NEMF, MTCO1P2, ZNF286A, UBR5, NIPBL, RIF1, NDST4,
PIWIL2, MIB1, SMARCAD1, ZNF91, BNIP3P1, ZNF730, NUCLEOLINP1, CDK6, SOCS7, NAA35, VIRMA, SSX7, KLHL42, MRPS5, DHX8, RALGPS2, CTD-2014N11.1, SEMA5A, ZYG11B, TP53BP1, MTRNR2L8, APC, BRCC3, LRRN3, NCBP1,
TMED5, FAT1, ADGRA3, ZBED6, ZMYM4, SLC30A9, NEK2, ZNF354C, ZNF300, CDIN1, CD160, MTRNR2L12, CHD8, B3GALNT2, MTRNR2L6, RLIM, RC3H2, TRAM1L1, PSD3, HNRNPA1P3, SMAD5, TRIP12, MAN1A2, MTX3, CLOCK,
RPL9P28, ZNF530, AC093698.1, METTL15, ANKRD17, TRIP11, MED13, RP11-508N12.3, TET1, PANK3, RP11-257K9.8, ZNF580, RPS6KC1, TMTC3, NAA15, STYX, DICER1, ZNF451, GOLIM4, HBD, SACS, COPB2, UBA6, SCAMP1, ERBIN,
AL109923.1, CEP350, NSD1, KRABD5, DIS3, CBX5, LTN1, FUBP1, SLC35D1, HLTF, DNAJC13, RAB3GAP2, SKIC3, PCDHGB3, GPX6, ZNF606, MTRNR2L1, KDM5A, LCOR, ZNF510, TPP2, UBE3A, PRR14L, SCAF8, ZNF678,
BIVM-ERCC5, TTC3, ZSCAN23, TOPBP1, ERCC6L2, ZNF134, TBL1XR1, OSBPL8, CPAP, SIX4, STIL, VCPIP1, ARFGEF1, DNAJC27, FRYL, TYW2, ZNF544, ZNF774, HELZ, CEP97, CPSF2, RB1CC1, ZNF432, AC004129.9, HSPD1P11,
ALS2, SF3B3, GPHRB, FOXF1, POLR2B, SLC39A10, STRBP, CLTC, ZNF84, ZMYM2, ATP11C, RP11-33O4.2, NRAS, ZNF253, GPSM2, CRYBG3, XPO4, ZNF28, ATRX, RPUSD2, RANBP2, VMA21, GSTCD, ODR4, CENPE,
CNOT1, NDUFS1, PPP1R12A, CLASP1, DCAF16, ZBTB33, NSUN3, XPO1, ETAA1, PCF11, INPP5F, ZNF644, KMT2A, NUDT21, GPR180, USP32, COPZ2, RSF1, AFAP1, TLK2, ZNF460, CEP295, RP11-198M15.1, DYNC2H1, ALMS1,
ARFGEF2, COL24A1, G3BP1, SP3, PLEKHA8, ZNF155, ZMYM1, PDS5A, SLC25A46, RIMBP3C, KIAA1143, AHCTF1, CHD6, CIBAR1P2, BPTF, DNM1L, ZNF202, BDP1, TASOR2, ZNF462, HS3ST3A1, CLCN3, SLC4A1AP, RP11-210N13.1, ZFR,
CHD4, ZNF532, SOS1, CTPS2, LTB4R2, XRCC5, PTPDC1, SENP1, NUP205, ZFYVE9, HNRNPA3P5, ZHX1, DHX15, CUL5, ZNF229, VN1R1, BNIP3P42, TSPYL5, NIN, IARS1, STAU2, CCBE1, SPATS2L, PDS5B, ZNF418,
ADAMTS6, ZBTB26, PIGK, KDM5B, NNT, PBRM1, RFC1, PHF20L1, TCF12, AZIN1, RNF7, SDAD1, SBNO1, ANAPC1, KLHL32, EIF2AK4, NSD2, U2SURP, MSANTD4, C18orf54, PLLP, CAMSAP1, CAPRIN1, IGF2BP2, IRS1,
NOTCH2, VPS8, RP3-344J20.3, ARHGAP5, GRSF1, B3GALT2, ZNF260, FOCAD, KLHL13, UHMK1, RGR, COG6, EXOC1, RBM12B, BBX, ZNF436, SLF2, GPATCH8, MED23, KCTD20, RBM12, MFN1, RBFOX2, MDN1, LRBA
